Organism: Homo sapiens
Source: DGIdb

Targets (7):
- ADRA1A (adrenoceptor alpha 1A): inhibitor; ChEMBL
- ADRA1B (adrenoceptor alpha 1B): inhibitor; ChEMBL
- ADRA1D (adrenoceptor alpha 1D): inhibitor; ChEMBL, TTD
- ADRA2A (adrenoceptor alpha 2A): inhibitor; ChEMBL
- ADRA2B (adrenoceptor alpha 2B): inhibitor; ChEMBL
- ADRA2C (adrenoceptor alpha 2C): inhibitor; ChEMBL
- CYP1A2 (cytochrome P450 family 1 subfamily A member 2): DTC

Compound: MOXISYLYTE
